Organism: Danio rerio
Source: Gene Ontology annotations
Aspect: cellular component
Evidence codes: IBA biological aspect of ancestor; IEA electronic annotation

Genes annotated directly (1):
- cecr2 (CECR2 histone acetyl-lysine reader): part of, IEA; IBA

GO term: CERF complex
An ISWI complex that contains an ATPase subunit of the ISWI family (specifically SNF2L in mammals, which contain two ISWI homologs) and a CECR2 homolog. In mammals, CERF is involved in regulation of transcription from RNA polymerase II promoters.
Identifier: GO:0090537
Parent terms: is a ISWI-type complex
